incus
Mus musculus, Alliance of Genome Resources curated wild-type expression

Identifier: EMAPA:18583
Parent terms: is a ossicle
Aspect: anatomical structure

Genes expressed here (6):
- Acan (aggrecan): (TS24, RNA in situ) PMID:18096605; (TS25, RNA in situ) PMID:18096605; 1 more
- Cpxm1 (carboxypeptidase X, M14 family member 1): (TS24, RNA in situ) PMID:10073577
- Gdf6 (growth differentiation factor 6): (TS25, RNA in situ) PMID:12606286; (TS26, RNA in situ) PMID:12606286
- Nkx3-2 (NK3 homeobox 2): (TS23, RNA in situ) PMID:14973294; (TS25, RNA in situ) PMID:14973294
- Nog (noggin): (TS24, RNA in situ) PMID:18096605
- Pcna (proliferating cell nuclear antigen): (TS23, immunohistochemistry) PMID:18053235
